GOBP_ADULT_HEART_DEVELOPMENT
Mus musculus, MSigDB 2026.2.Mm, GO biological process

adult heart development

Exact source: GO:0007512

Members (18):
Abcb1a, Abcb1b, Adra1a, Adra1b, Aplnr, Asxl2, Bmp10, Chd7, Gja1, Hand2, Mnat1, Myh10, Myh6, Myh7, Nkx2-5, Slc22a5, Tcap, Ttn
